Organism: Mus musculus (genes given as human orthologs)
Source: Harmonizome dataset MPO Gene-Phenotype Associations
Set type: phenotype
Association: gene-phenotype associations from phenotyping studies of knockout mice
Measurement: association by various assays depending on phenotype

Genes (170):
ACTA2, ADGRV1, AGTPBP1, AIFM1, AIPL1, ALMS1, APOE, AQP4, ASIC2, ASIC3, ATOH7, ATP8A2, BARHL2, BBS1, BBS2, BBS4, BEST1, BHLHE23, BMAL1, BMP4, C1QTNF5, C3, CABP4, CACNA1F, CACNA2D4,
CACNB4, CCDC66, CCND1, CDH23, CDHR1, CDKL5, CDKN1B, CEP290, CERKL, CHM, CHRNB2, CLCN2, CLCN3, CLDN11, CNGA3, CNGB1, CNGB3, CNTNAP1, CPLX3, CPLX4, CRHR1, CRX, CSF1, CTNS, DAB1,
DAG1, DMD, DNAJC5, DNASE2B, DRD1, DRD4, DSCAM, E2F1, EGFLAM, ELOVL4, EPAS1, ERC2, FASLG, FOS, FSCN2, FZD4, GABRR1, GJA10, GJA8, GLRA1, GNAO1, GNAT1, GNAT2, GNB3, GNGT1,
GNPTAB, GPR179, GRIN3A, GRK1, GRM6, GUCA1A, GUCA1B, GUCY2D, GUCY2F, HAPLN2, IRX6, KCNJ10, LAMA1, LAMB2, LARGE1, LCA5, LEPR, LPCAT1, LRAT, MERTK, MFRP, MITF, MPP4, MT-ND6, MYO6,
NAGLU, NDUFS4, NR2E1, NR2E3, NRL, NTRK2, NXNL1, NXNL2, NYX, OAT, OPA1, OPN1SW, OTX2, PDE6A, PDE6B, PDE6C, PDE6G, PEX1, PFDN5, PLCB4, PLIN2, POMGNT1, POU4F2, PROM1, PRPF3,
PRPH2, RBP1, RBP3, RBP4, RCVRN, RD3, RDH12, RDH13, RDH5, RELN, RGPD1, RGR, RGS11, RGS7, RGS9, RHO, ROM1, RP1, RP1L1, RPE65, RPGR, RPGRIP1, RS1, SAG, SAXO6,
SCN8A, SEMA4A, SLC16A8, SLC4A3, SLC4A7, SOD1, SSTR1, STRA6, SV2B, TENM2, THRB, TRPM1, TSHR, TTPA, TULP1, UNC119, UNC13B, USH2A, VSX1, WHRN

Gene set: abnormal eye electrophysiology
any functional anomaly of the eye as determined through electrophysiological recordings from single cells or summary recordings from multiple cells (e.g. electroretinogram) (Mammalian Phenotype Ontology, MP_0005551)
Link: http://www.informatics.jax.org/searches/Phat.cgi?id=MP:0005551
